Organism: Homo sapiens
Source: Enrichr library Rummagene signatures
Set type: gene sets mined from supplementary tables of open-access papers
Resource: https://rummagene.com/

Labelled up (605):
AKR1C3, ZFAND2A, ADAMTS16, CEBPD, ATG9A, LAMB3, KRT7, HKDC1, FADS3, LRP10, MAP2K4, NRAS, GLA, IFI27L1, OR10H5, RUSC2, IRF7, SLC25A45, GGT1, ZBTB5, TMEM40, LPP, BIRC8, COQ10B, IL6R,
CFB, RALB, RREB1, OGDH, DGKD, SLCO1B7, ECM1, ELF4, CCPG1, RAB11FIP5, CASTOR1, TNFAIP1, FDPS, ADAM17, OR10H1, VWA7, WWC1, PIM1, MSRA, SLC66A1, NEU1, PLAUR, CHMP1B, ARF4, ZSWIM4,
FEM1C, HEATR5A, MAPKAPK3, ZNF267, XIAP, SECTM1, EHD2, DCBLD2, JAZF1, ABCA3, SLC25A22, ZC3H12C, GPAT3, HELZ2, SNAI2, GAB4, ABCG2, NME6, SFN, PBX4, DUSP5, ST6GALNAC4, MAP2K1, SGPP1, MGST3,
RUBCN, ZSWIM6, CDKN1A, OPTN, BMERB1, MAP3K14, DUSP8, GGTLC2, ARRDC3, PDGFB, SELENOM, CXCL3, S100A3, AKAP12, NIPSNAP3B, ATP6V0E1, FAM219A, PSMB2, ZDHHC18, MSANTD3, GBF1, CPEB3, MAPT, AHNAK2, LIPH,
SAMD4A, CYP4F12, CTSD, CTNS, NPC1, SPRYD3, MIDEAS, MICA, CLIP1, ISG15, BACH2, CLCN3, WNT9A, TEC, SAMD4B, SLAMF7, HSD17B7, NR4A1, SH3RF2, NSDHL, LDLR, GCNT3, HBEGF, CALCOCO2, FLII,
CD68, LRRC59, DENND3, COL6A1, SOCS2, SBNO2, MMP19, FCRLA, PTRH1, TMC7, USP12, BTN2A3P, EMC3, CAST, CORO6, IFI27L2, RAB9A, PIGL, F2RL2, LDHAL6A, RTN4, CLDN4, PEA15, FGFBP1, GARRE1,
CFL2, MEAK7, PELO, BCL2L11, FXYD5, BIRC2, MISP, PCMTD1, KLF11, ITPKC, GALNT5, SLC38A6, SRXN1, B4GALNT1, RASD1, COMMD5, PARP3, MON1A, DOP1B, CXCL2, UCHL3, SQLE, CHPF2, IDS, C1QTNF6,
PMAIP1, YPEL2, TFPI, POMP, STX11, SNX29P2, ANKRD9, GPR87, ABL2, MXRA7, NR4A2, BIRC3, TNFRSF10A, MVK, L1CAM, CSF1, IL31RA, CAVIN3, RNASEL, CIC, KLF6, FSTL3, MIEF2, GRK5, NABP1,
TFE3, ARVCF, SLC16A13, TLNRD1, SMAD3, CYLD, ZNF697, CNTNAP1, SDC4, CYP4F3, F3, NT5E, LAMC2, MYL12A, PPP1R18, RBMS1, NKIRAS1, STEAP1, SLC10A7, RNF11, LDHAL6B, NFKB2, GGT3P, B3GNT5, BTN2A2,
TRPM4, PARD6B, TSPAN31, TEP1, DUSP10, NAV3, BLVRB, SP100, AKR1C2, TM4SF19, BDKRB2, WWTR1, PEDS1, MB21D2, TSLIG3C, EBP, GGTLC1, SQSTM1, SLC6A20, PLCD3, PLA2G4C, CDV3, G6PD, LTBP2, NR4A3,
SLC36A1, RAB22A, WFDC3, RIGI, GLRX3, IL18, CHRNB1, ATP9A, MYH9, IFFO2, ZFP36, GSR, DISP2, TMEM63B, SCD, CCN1, FOXD1, GCLC, AMMECR1, ELOVL1, FLNB, MVD, MAP1B, ATG2B, TMEM50A,
UBL3, ASL, SERPINE1, PLEC, KPNA4, VAT1, ZC3H12A, TNFRSF10D, AOX1, OSGIN1, SYNPO, DMKN, PPM1K, MVP, ME1, DENND4A, HSD3B7, SNX29, SLC52A1, PLAU, INSIG1, KRT15, PPARG, DDR1, PLAA,
MYO1E, RUNDC3A, SLC7A6, SEZ6L2, TNFRSF10C, LIG4, LACC1, IL15RA, ACTN4, CCSER2, PSMC4, CLIP4, SEMA4B, CMIP, BTN2A1, AKR1C1, SRPX2, NES, RIMS3, MYL12B, RAB27A, GABARAPL3, SBDS, CFLAR, WNT7A,
MFGE8, LYPD3, RRP12, CAMTA2, GPRC5A, GDF15, IFI35, IFI27, HIVEP2, INPP1, STARD4, SNX21, NEK7, RNF115, AKR1C4, PANX2, EMP1, PLP2, GRAMD1B, KDM6B, ZNF335, USPL1, HYAL3, SMIM29, TNFRSF9,
AQP1, MSMO1, CDR2L, SESN2, PINK1, IGFBP6, HTATIP2, FGD6, OR10H2, PSME4, TLN1, SLFN5, SLC41A2, DNTTIP1, ARID3B, CAMK1, ZFP36L1, LATS2, MSX1, MICAL2, SYS1, CALHM3, CORO2B, CASP7, ANGPTL4,
CDA, MICB, JOSD2, GGTLC3, CDC42SE1, TENM3, NOCT, TNPO1, RPS6KL1, PHLDA2, SLC17A5, LRRC8E, DPP9, TBC1D19, DNAJB2, NQO1, PDLIM7, ANKRD24, JRKL, VEZT, DSTN, SLC20A2, TMEM14DP, TAP1, TUSC3,
S100A11, NDRG1, RAB5A, KIAA1217, FBXO30, GGT2P, RAB5B, NCOA3, ABLIM3, DDA1, CDKN2B, MGAT4B, SELENOK, TPP1, PALLD, PPP2R5B, SLC52A2, UGCG, SKIL, BTG1, TMBIM1, JUND, TMEM14B, DPH3, MPZL3,
THEMIS2, PTPN21, MAPK6, TUBB2A, CDK5R2, PTGES, DSC2, MAPKAP1, KRTAP3-1, GOLGA7B, DNAH5, BHLHE40, NFKBIE, RBCK1, CPA4, AKR1B10, NUAK2, LRRFIP2, ST3GAL2, NFKBIA, LURAP1L, MGLL, GULP1, ATG4A, GLS,
CPTP, ABHD4, CYP51A1, MRTFA, RHOF, ACHE, CXCL1, USP53, NIPSNAP3A, NR3C1, PEDS1-UBE2V1, GCLM, PLEKHM1, JUNB, SCN1B, DUSP1, FOSL2, KLHL28, PLEK2, BCAP31, TBC1D9, MSN, ARL14, SMURF1, CYP4F2,
HMOX1, SERINC1, BRI3, TP53INP2, GJB4, ISG20, GABARAPL1, ABTB2, CLTC, NAMPT, HMGCR, EBI3, RIOK3, FHL3, IRF9, PLIN3, TNFRSF10B, TMEM14EP, SEC14L2, HMOX2, AKR1B15, LIPG, HAPSTR1, FAM110C, B4GALT1,
TRIB1, FBXO6, RHOC, DUSP18, EMP3, HSPG2, TBC1D17, TMEM14C, EID3, EPS8L1, BCAR3, TRAPPC14, VGLL4, CDKN2A, AIFM2, RSPH3, RAC2, TNIP1, MSLN, B2M, WDR45, ATF3, HYAL1, SLCO2B1, PNP,
FHOD1, ZFAND5, TRIO, SLCO1B1, CLIC1, IRS2, SLC75A1, CDCP1, TRIML2, DPH3P1, ANKRD33B, NPHS1, PI4K2A, CSF2, STEAP1B, HCN2, SEC24C, VGF, PNKD, DUSP16, SLC46A3, TUBA4A, PSMB5, SLCO1B3, CLN8,
PDLIM3, SLC12A6, TMEM61, GAB2, KRT33A, PLK3, IRAK2, CAMTA1, PLK2, MAPK8IP1, BAK1, KLF5, REEP3, YIF1A, ARID3A, SERPINB8, TOR1B, TGFB1, RHOB, AMPD3, ARHGAP31, KHDC1L, CYP4F11, HEATR5B, RNF125,
FOSL1, CHPF, ATP6V0A1, YRDC, RELB, SMPD1, FTL, CAV2, BIK, PTPRH, HMGCS1, FASN, RFFL, SLC35F6, MFSD11, TMEM127, GDI1, AVPI1, TIMP1, FDFT1, TRAF4, GPR156, GAN, TNFAIP3, ZDHHC9,
MAFK, S100A16, KHDC1, SEMA7A, MACF1

Set: PMC7005644-EMMM-12-e10812-s003.xlsx-Dataset EV1 Genes UP Vps4AB txt-Symbol
Study: PMC7005644
